# schizophrenia

Organism: Rattus norvegicus
Source: Rat Genome Database disease ontology annotations
Evidence codes: IDA direct assay; IEA electronic annotation; IEP expression pattern; IMP mutant phenotype; ISO sequence orthology; ISS sequence or structural similarity

A psychotic disorder that is characterized by a disintegration of thought processes and of emotional responsiveness.

Genes annotated directly (313):
- Trrap: ISO from CTD PMID:21822266
- Dpp10: ISO from ClinVar PMID:21681106
- Slc26a7 (solute carrier family 26 member 7): ISO from CTD PMID:21822266
- Tamalin: IEP PMID:25778620; ISO PMID:26048293
- Reln: ISO from CTD PMID:11126396; ISO PMID:11126396; ISS from MouseDO
- Htr2a: IDA PMID:28265857; IEP PMID:23291154; IEA from GAD PMID:15118671; 1 more | susceptibility, ISO from OMIM
- Fhit: ISO from ClinVar PMID:21681106
- Eif5: ISO from CTD PMID:21743468
- Fyn: ISO PMID:12670706
- Ppp3cc: ISO PMID:12851458; ISO PMID:15820226
- Mecp2: ISO from ClinVar PMID:28492532
- Kdm5c: IEP PMID:23932495
- Il1b: ISO from CTD PMID:18583979
- Hp: ISO from CTD PMID:18583979
- Egfr: ISO PMID:12192610
- Chd3: ISO from ClinVar PMID:22495309
- Elk1: ISO PMID:10891039
- Brd1: susceptibility, ISO PMID:16924267
- Drd3: ISO from OMIM; ISO from CTD PMID:10523822; ISO from ClinVar PMID:12524541 | susceptibility, ISO PMID:1362221
- Atn1: ISO PMID:9184318
- Ppargc1a: ISO PMID:23348010
- A1bg: ISO from CTD PMID:25821032
- Tekt5: ISO from CTD PMID:21822266
- Il6 (interleukin 6): ISO from CTD PMID:8067274
- As3mt: ISO from CTD PMID:27158905
- Grm5: ISO PMID:25778620; ISO PMID:26048293; ISS from MouseDO
- Kdm1a: IEP PMID:23932495
- Cntnap2: ISO from ClinVar; ISO from CTD PMID:20157312 | susceptibility, ISO PMID:23123147
- Drd2: ISO from CTD PMID:10831489; ISO PMID:20067857; ISO PMID:20813060
- Gria4: susceptibility, ISO PMID:12497607
- Magi2: ISO from ClinVar; ISO from CTD PMID:25653350; ISS from MouseDO
- Tbp: ISO PMID:16054804
- Zfp804a: ISO from CTD PMID:18677311; ISO from ClinVar PMID:21681106; ISS from MouseDO
- Itga8: treatment, ISO PMID:23153507
- Cacna1i: ISO PMID:28725167; ISO PMID:29308060
- Becn1 (beclin 1): IEP PMID:24365867
- F2: ISO from CTD PMID:25821032
- Comt: ISO from ClinVar PMID:10395222; ISO PMID:12402217; ISO from CTD PMID:16234811; 1 more | susceptibility, ISO PMID:19881467 | treatment, ISO PMID:26255563
- Ank3: ISO PMID:21893642 | susceptibility, ISO PMID:21893642
- Chd4: ISO from CTD PMID:21743468
- Trpv3: ISO PMID:21970977
- Dpyd: ISO from CTD PMID:21822266
- Bche: ISO PMID:22123563
- Fgf1: ISO PMID:17893707
- Gabrd: ISO from CTD PMID:18923069
- Abca13: ISO from ClinVar PMID:25741868
- Gsk3a: ISO from CTD PMID:16223876
- Tap1: ISO PMID:19217216
- Ephx2: ISO from CTD PMID:30890645
- Dmd: ISO from ClinVar PMID:21681106
- Pak2: ISO from CTD PMID:20691406
- Dgcr2: ISO from CTD PMID:21822266
- Slc25a27: susceptibility, ISO PMID:17066476
- Mbd5: ISO from ClinVar PMID:21681106
- Actr3: IEP PMID:23942359; ISO PMID:16491132
- Tnfrsf11b: ISO PMID:20861651
- Dnmt3b (DNA methyltransferase 3 beta): susceptibility, ISO PMID:19576953
- Ccl2: ISO from CTD PMID:18486454
- Grid2: ISO from ClinVar PMID:21681106
- Thbs1: ISO from CTD PMID:21822266
- Btg1: ISO from CTD PMID:16223876
- Grin2d: ISO from CTD PMID:19856012; ISO PMID:19856012
- Apoa4: ISO PMID:12836058; ISO from CTD PMID:25821032
- Inpp5a: ISO from CTD PMID:21822266
- L1cam: susceptibility, ISO PMID:11425011
- Pde11a: ISO from ClinVar PMID:21681106
- Slc1a1: ISO from CTD
- Nrxn1: ISO from CTD PMID:20157312; ISO from ClinVar PMID:21681106; ISS from MouseDO
- Cp: ISO from CTD PMID:16842975
- Mthfr: ISO from OMIM; ISO from ClinVar PMID:15048559; ISO from CTD PMID:16641680 | susceptibility, ISO PMID:16172608
- Setd1a: ISO from ClinVar PMID:26974950; ISS from MouseDO
- Borcs7: ISO from CTD PMID:27158905
- Lama2: ISO from CTD PMID:21822266
- Lpp: ISO from ClinVar PMID:21681106
- Shank3: ISO from CTD; ISS from MouseDO
- Syn2: ISO from CTD; ISO from ClinVar PMID:25741868 | susceptibility, ISO from OMIM
- Hecw2: ISO from ClinVar PMID:21681106
- Cnr1: ISO from CTD PMID:21513772 | susceptibility, ISO PMID:11803524; ISO PMID:15613777 | treatment, IDA PMID:19854030
- Il2ra: ISO from CTD PMID:8067274
- Celf2: ISO from CTD PMID:21822266
- Vps13b: ISO from ClinVar PMID:21681106
- Plcb1: ISO from CTD PMID:17667964; ISS from MouseDO
- Cabp1: ISO PMID:17719205
- Rps6ka3: ISO from ClinVar PMID:25741868
- Plcl2: ISO from CTD PMID:21822266
- Impa2: ISO PMID:11317223
- Met (MET proto-oncogene, receptor tyrosine kinase): ISO from CTD PMID:20080979
- Foxp1: ISO PMID:26460480
- Ppp1r9b: ISO PMID:15465982
- Bdnf: ISO from CTD PMID:12951204; ISO from GAD PMID:15118671
- Foxp2 (forkhead box P2): ISO PMID:16538183; ISO PMID:22404659
- Hrh1: ISO from CTD PMID:1912125
- Fastkd5: ISO from CTD PMID:21822266
- Sp4: ISO from CTD PMID:19401786; ISS from MouseDO
- Pik3cb (phosphatidylinositol-4,5-bisphosphate 3-kinase, catalytic subunit beta): ISO from CTD PMID:21743468
- Cntn6: ISO from ClinVar PMID:21681106
- Slc6a1: ISO from CTD PMID:18923069; ISO from ClinVar PMID:28492532; ISS from MouseDO
- Camk2b: ISO from CTD PMID:11042361
- Nrgn: ISO from CTD PMID:17140601
- Pllp: ISO PMID:15334603
- Nr3c1 (nuclear receptor subfamily 3, group C, member 1): ISO from CTD PMID:14708030
- Frmpd4: IEP PMID:25778620
- Arhgap18: ISO PMID:19065146
- Arpc1a: ISO PMID:15098003
- Amigo1: ISO PMID:26240432
- Ntng1: ISO from CTD PMID:17507910
- Tmlhe: ISO from ClinVar PMID:21681106
- Ptprm: ISO from ClinVar PMID:21681106
- Pgbd1: ISO from CTD PMID:22037552
- Ctnnd2: ISO from ClinVar PMID:21681106 | susceptibility, ISO PMID:24256404
- Prkn: ISO from ClinVar PMID:21681106
- Oprm1: susceptibility, ISO PMID:37659266
- Slc26a8: ISO from CTD PMID:21822266
- Dnmt1: ISO PMID:17264840; ISO PMID:22564440
- Scn4a: ISO from ClinVar PMID:1310898
- Dpp6: ISO from ClinVar PMID:21681106
- Apoe: IEA from GAD PMID:15118671; ISO from CTD PMID:18583979
- Mir137 (microRNA 137): ISO from CTD PMID:21926974
- Htr6: ISO from CTD PMID:12165372
- RT1-Db1: ISO from CTD PMID:16223876
- Cnp: ISO PMID:16389193 | susceptibility, ISO PMID:16891421
- Mbd2: susceptibility, ISO PMID:24849540
- Disc1 (DISC1 scaffold protein): ISO PMID:10814723; ISO PMID:15657124; ISO PMID:18317464; 3 more | susceptibility, ISO PMID:15386212
- Akt1: ISO from CTD PMID:14745448; ISO PMID:14745448; ISO PMID:17825267; 4 more
- Spg11: ISO from ClinVar PMID:19194956
- Tnf: ISO PMID:15927374; ISO from CTD PMID:16478754
- Wdr11: ISO from CTD PMID:21822266
- Vps39: ISO from CTD PMID:23042115
- Zfp84 (zinc finger protein 84): ISO from CTD PMID:21743468
- Gabra6: ISO from CTD PMID:18923069
- Apol2: ISO from CTD; ISO from OMIM
- Trappc9: ISO from ClinVar PMID:21681106
- Pcdh15: ISO from ClinVar PMID:21681106
- Grin2a: ISO PMID:17011703; ISO PMID:18534564
- Bcl11a: ISO PMID:25938782
- Rbfox1: ISO from ClinVar PMID:21681106
- Nrg3: ISO from CTD PMID:20713722; ISS from MouseDO
- Kmo: ISO PMID:21036897 | treatment, IMP PMID:29030243
- Vipr2 (vasoactive intestinal peptide receptor 2): ISO from CTD PMID:21285140; ISO from ClinVar PMID:21681106
- Ntrk1: ISO from CTD PMID:14708030 | susceptibility, ISO PMID:21317683
- Hspa1l: ISO PMID:18299791
- Vwf: ISO PMID:19839997
- Oxtr: ISO from CTD PMID:20196918 | ameliorates, ISO PMID:30218618
- Tcf4: ISO from ClinVar; ISS from MouseDO
- Mbp: IEP PMID:22750584
- Adgrf4: ISO from CTD PMID:21822266
- Rgs12: ISO from CTD PMID:21822266
- Dtnbp1: ISO PMID:12474144; ISO PMID:15345706; ISO from CTD PMID:18583979; 1 more
- Shox1: ISO from ClinVar PMID:21681106
- Pnpo: ISO from ClinVar PMID:17216302
- Drd1: ISO from CTD PMID:18583979
- Col3a1: ISO from CTD PMID:21822266
- Tp53: ISO from CTD PMID:18583979
- Ntsr1: ISO; ISO from CTD PMID:20659557
- Ash2l: IEP PMID:23932495
- Pitpnm1: ISO from CTD PMID:21822266
- Phb1: ISO from CTD PMID:18504422
- Tac1: ISO from CTD PMID:15845098
- Gstm1: susceptibility, ISO PMID:11181039; ISO PMID:15318028
- Haao: ISO PMID:21036897
- Caly: ISO PMID:12622665; ISO PMID:16786528
- Kcnb1: ISO from CTD PMID:26240432
- Fzd3: ISO PMID:14642436; ISO PMID:15274031
- Fam3d: ISO from CTD PMID:21822266
- Cplx1: ISO from CTD PMID:14708030
- Mbnl1: ISO PMID:17464717
- Dixdc1: ISO from CTD PMID:27752079
- Slc18a1: ISO PMID:18451639
- Selenbp1: ISO from CTD PMID:16223876
- Got2: IEP PMID:23942359
- Grm3: ISO from CTD PMID:18256595
- mt-Nd4: ISO from CTD PMID:14623372; ISO PMID:14623372; ISO PMID:16538224
- Lama1: ISO from CTD PMID:21743468
- Htr2c: ISO PMID:8742444 | treatment, ISO PMID:8742444
- Snca: ISO PMID:19198857
- Ngf: ISO PMID:14870957
- Ptgs2: IEP PMID:17881518
- Syngr1: ISO from ClinVar PMID:25741868
- Casp4: ISO from CTD PMID:21743468
- Ufd1: ISO PMID:11496370
- Opa1: ISO PMID:21397211
- Ppp1r1b: IDA PMID:22820052; ISO PMID:23295814
- Gc: ISO from CTD PMID:25821032
- Ddhd2: ISO from CTD PMID:33462483
- Hps4: susceptibility, ISO PMID:23563589
- Zkscan4 (zinc finger with KRAB and SCAN domains 4): ISO from CTD PMID:22037552
- Ntrk2: ISO PMID:21223646
- Arpc1b: ISO PMID:15098003
- Gad1: ISO from CTD PMID:15560956; ISO PMID:18534564; ISO PMID:21250934 | onset, ISO PMID:17942719
- Ulk4: ISO from ClinVar PMID:21681106
- Pik3cd: ameliorates, IMP PMID:22689948 | susceptibility, ISO PMID:22689948
- Ppp3ca: ISO PMID:15820226
- Nos1: IMP PMID:20802999; ISO from CTD PMID:18923069
- Maob: ISO from CTD PMID:20479760
- Cplx2: ISO from CTD PMID:11483314; ISS from MouseDO
- Csmd1: ISO from ClinVar PMID:21681106; ISS from MouseDO
- Dlg1: ISO from CTD PMID:12421351
- Pard3b: ISO from ClinVar PMID:21681106
- Ppp3cb (protein phosphatase 3 catalytic subunit beta): IEP PMID:29214423; ISO PMID:15820226
- Taf13: ISO from ClinVar PMID:21681106
- Chrm2 (cholinergic receptor, muscarinic 2): ISO PMID:20691427
- Lrsam1: ISO from ClinVar PMID:25741868
- Ntng2 (netrin G2): ISO from CTD PMID:17507910
- Nrip1: ISO from CTD PMID:21743468
- Afg2a: ISO from CTD PMID:21822266
- Adcy7: ISO from CTD PMID:21822266
- S100b: ISO PMID:19539717 | susceptibility, ISO PMID:15670788
- Fgfr1: ISO from CTD PMID:16861106
- Nprl2: ISO from CTD PMID:21822266
- Rgs9: ISO from CTD PMID:17318883
- Il10: ISO PMID:11922883
- B3gat2: susceptibility, ISO PMID:20950796
- Ace: ISO PMID:26296754
- Syp: ISO from CTD PMID:11483314
- Kdm2b: ISO from CTD PMID:21743468
- Map2: ISO PMID:20092829
- Pvalb: ISO from CTD PMID:14708030
- Nrg1: IEP PMID:20467458; ISO from CTD PMID:12145742; ISO PMID:28981869; 1 more
- Macrod2: ISO from ClinVar PMID:21681106
- Mtor: ISO from CTD PMID:21822266 | treatment, IMP PMID:23027611
- Grin2b: IEP PMID:28628228; ISO PMID:16549338; ISO PMID:17224684; 1 more
- Kcnn3: ISO PMID:9672903 | onset, ISO PMID:12007452
- Pml: ISO from CTD PMID:21822266
- Paics: ISO PMID:19850283
- Kif5c: ISO PMID:24581549
- Cfap65: ISO from CTD PMID:21822266
- Als2cl: ISO from CTD PMID:21743468
- Hcar2: ISO from CTD PMID:18639743
- Ndufv2: ISO from CTD PMID:19135101
- Atp5f1c: IEP PMID:30142370
- Prodh1: ISO from CTD PMID:16234811
- Pafah1b1: ISO PMID:16510495
- Esam: ISO from CTD PMID:21822266
- Ndel1: ISO PMID:16510495
- Med15: ISO PMID:12497610
- Atf2: ISO PMID:10891039
- Ntf3: ISO from CTD PMID:18572319
- Notch4: ISO PMID:14732589; ISO PMID:16894623 | susceptibility, ISO PMID:14732589
- Glul (glutamate-ammonia ligase): ISO PMID:18562176
- Ahi1 (Abelson helper integration site 1): ISO from CTD PMID:20371615
- Ugt1a2: ISO from CTD PMID:21822266
- Setdb1: ISO PMID:23815974
- Cyfip1 (cytoplasmic FMR1 interacting protein 1): ISO PMID:20298200
- Rtn4: ISO from CTD PMID:20071518
- Hnrnpa3: ISO from CTD PMID:16223876
- Adamts3: ISO from CTD PMID:21822266
- Kdr: ISO from CTD PMID:21647420
- Or4c10b: ISO from CTD PMID:21822266
- Chrna7: ISO PMID:9012828; ISS from MouseDO
- Nkapl: ISO from CTD PMID:22037552
- Sdf4: ISO from CTD PMID:21743468
- Cblif: ISO from CTD PMID:21822266
- Plxna2: ISO from CTD PMID:18583979
- Grm8: ISO PMID:15211621
- Gad2: ISO from CTD PMID:15560956; ISO PMID:21250934
- Acot6: ISO from CTD PMID:21822266
- Slc6a3: ISO from CTD PMID:16762269; ISO from ClinVar PMID:25741868; ISS from MouseDO
- Rtn4r (reticulon 4 receptor): ISO from CTD; ISO from ClinVar PMID:15532024 | susceptibility, ISO from OMIM
- Lrp8 (LDL receptor related protein 8): ISO PMID:22419519
- Pde4b: ISO from CTD PMID:16293762
- Lrp1: ISO from CTD PMID:21743468
- Mir30e: ISO PMID:20347265
- Erbb4: IEP PMID:20467458; ISO from ClinVar
- Srsf1: ISO from CTD PMID:16223876
- Trak1: ISO from CTD PMID:21822266
- Ncstn: ISO PMID:21364883; ISO PMID:27008863; ISS from MouseDO
- Pag1: ISO from CTD PMID:21822266
- Mapk3: ISO PMID:25048004
- Hspa1a: ISO PMID:18299791
- Mc4r: ISO from ClinVar PMID:10199800
- Sap30bp: ISO from CTD PMID:21822266
- Rb1cc1: ISO from CTD PMID:21822266
- Sbno1: ISO from CTD PMID:21743468
- Htr7: ISO from CTD PMID:12165372
- Ager: susceptibility, ISO PMID:22146151
- Gsk3b: IEP PMID:12644246; ISO from CTD PMID:14745448; ISO PMID:14745448; 2 more
- Hspa1b: ISO PMID:18299791
- Tph1: ISO PMID:15211625; ISO from CTD PMID:18583979
- Ncdn: IEP PMID:25778620; ISO PMID:26048293
- Npas3: ISO from ClinVar PMID:21681106
- Grik5: ISO from CTD PMID:18923069
- Klf12: ISO from CTD PMID:21822266
- Drd4: ISO from CTD PMID:18583979; ISO PMID:8413587
- Gpr153: ISO from CTD PMID:21822266
- Zdhhc8: IEA from GAD PMID:15118671
- Kpna1: ISO from CTD PMID:21743468
- Akap11: ISO from CTD PMID:35410376
- Slc6a4: ISO from CTD PMID:18583979
- Pcm1: ISO from CTD PMID:19048012
- Il6r: ISO from CTD PMID:8067274
- Cldn5 (claudin 5): ISO PMID:15363474
- Hint1: ISO from CTD PMID:17203012
- Th: ISO from ClinVar PMID:20301610
- Vps35: ISO from CTD PMID:21822266
- Ccdc137: ISO from CTD PMID:21743468
- Msra: ISO from ClinVar PMID:21681106
- Tspan18: ISO from CTD PMID:22037552
- Chl1: ISO from CTD PMID:11986985; ISO PMID:11986985
- Egf: ISO PMID:12192610
- Chi3l1: ISO from CTD; ISO from ClinVar PMID:25741868 | susceptibility, ISO from OMIM
- Creb1: ISO PMID:10891039
- Grik2: ISO from CTD PMID:18923069
- Dao: ISO from CTD PMID:18583979 | susceptibility, ISO PMID:14966479
- Grm2: IEP PMID:28265857; ISO from CTD PMID:18923069
- Ptprt: ISO from ClinVar PMID:21681106
- Ncam1 (neural cell adhesion molecule 1): ISO PMID:30664618
- Fez1: ISO PMID:16510495
- Pak1: ISO PMID:22458949
- Gabrb2: ISO from CTD PMID:18583979; ISO from ClinVar PMID:25741868
- Edem2: ISO from CTD PMID:21822266
- Dlg2: ISO from ClinVar PMID:21681106
- Avp: ISO from CTD PMID:3567260 | susceptibility, ISO PMID:21899794
- Ywhah: IEA from GAD PMID:15118671

Genes annotated directly: ISO from ClinVar (66):
Arsb Ash1l Atrx Atxn1 Bbs9 Chn2 Clcn4 Crb1 Ctnna1 Dhcr24 Dnaaf5 Dnah9 Dym Dysf Exoc6b Fars2 Fbp1 Frem2 Gabra5 Gabrb3 Glb1 Gpd1l Gphn Grxcr1 Gss
Gys2 Hnrnpu Il1rapl1 Jam3 Kank1 Kcnt1 Kif5a Kit Kmt5b Lmx1a Lrba Mmp20 Myo1e Nbas Ndufa10 Nfib Opcml Pacs1 Pdss1 Phactr1 Piezo2 Pign Pnpt1 Prkg1 Prlr
Pten Rasgrp1 Rbpj Rsrc1 Scaper Scg3 Scnn1b Sh3tc2 Slc2a9 Slc9a3 Smoc2 Spef2 Tanc2 Wars1 Wwox Zmynd11

Genes annotated directly: ISS from MouseDO (26):
- Bace1 (beta-secretase 1)
- Srr (serine racemase)
- Map6 (microtubule-associated protein 6)
- Lrrtm1 (leucine rich repeat transmembrane neuronal 1)
- Grin1 (glutamate ionotropic receptor NMDA type subunit 1)
- Ppm1g (protein phosphatase, Mg2+/Mn2+ dependent, 1G)
- Taar1 (trace-amine-associated receptor 1)
- Pdgfrb (platelet derived growth factor receptor beta)
- Snap25 (synaptosome associated protein 25)
- Kif3b (kinesin family member 3B)
- Syngap1 (synaptic Ras GTPase activating protein 1)
- Mdk (midkine)
- Ctsc (cathepsin C)
- Ppara (peroxisome proliferator activated receptor alpha)
- Srgap3 (SLIT-ROBO Rho GTPase activating protein 3)
- Gnas (GNAS complex locus)
- Chst3 (carbohydrate sulfotransferase 3)
- Ppp3r1 (protein phosphatase 3, regulatory subunit B, alpha)
- Map2k7 (mitogen activated protein kinase kinase 7)
- Nr4a2 (nuclear receptor subfamily 4, group A, member 2)
- Nlgn2 (neuroligin 2)
- Zic2 (Zic family zinc finger 2)
- Ywhaz (tyrosine 3-monooxygenase/tryptophan 5-monooxygenase activation protein, zeta)
- Hivep2 (HIVEP zinc finger 2)
- Zfp521 (zinc finger protein 521)
- Avpr1a (arginine vasopressin receptor 1A)

Shown not to apply (10):
- Foxp2 : no association, ISO PMID:22404659
- Gad1 : no association, ISO PMID:17303389
- Notch4 : no association, ISO PMID:15211628
- Ncstn : no association, ISO PMID:21364883; ISO PMID:27008863
- Fzd3 : no association, ISO PMID:15657645
- Hnmt (histamine N-methyltransferase): no association, ISO PMID:10898922
- Cnp : no association, ISO PMID:17306456
- Drd3 : no association, ISO PMID:8225313
- Brd1 : no association, ISO PMID:19908236
- Grik1 (glutamate ionotropic receptor kainate type subunit 1): no association, ISO PMID:11702055

Further genes annotated to more specific terms (3):
- Dpysl2 (dihydropyrimidinase-like 2)
- Pax6 (paired box 6)
- Rbm12 (RNA binding motif protein 12)

Identifier: DOID:5419
Synonyms: dementia praecox; schizophrenia-1; schizophrenias; SCHIZOPHRENIA SUSCEPTIBILITY LOCUS, CHROMOSOME 1p-RELATED; schizophrenia with or without an affective disorder; schizophrenic disorder
Parent terms: is a psychotic disorder
Child terms with annotated genes: schizophrenia 4 (1); schizophrenia 6 (1); schizophrenia 9 (1); schizophrenia 15 (1); schizophrenia 18 (1); schizophrenia 19 (1); paranoid schizophrenia (5); Catatonic Schizophrenia (1); schizophrenia 17 (1)
